Organism: Saccharomyces cerevisiae S288C
Source: Gene Ontology annotations
Aspect: biological process
Evidence codes: IBA biological aspect of ancestor; IDA direct assay; IEA electronic annotation; IGI genetic interaction; IMP mutant phenotype

Genes annotated directly (4):
- TLG2 (t-SNARE syntaxin TLG2): involved in, IGI with SEC14 PMID:18753406; IMP PMID:18753406
- KEI1 (Kei1p): involved in, IDA PMID:19726565; IMP PMID:19726565; IEA; IBA
- AUR1 (inositol phosphorylceramide synthase): involved in, IDA PMID:19726565
- SCS7 (fatty acid alpha-hydroxylase): involved in, IMP PMID:16652392; IMP PMID:9353282; IMP PMID:9368039; IGI with CSG2 PMID:9559540; 2 more

Complexes and other annotated entities (1):
- Inositol phosphorylceramide synthase complex: involved in, IDA PMID:19726565

Further genes annotated to more specific terms (4):
- IPT1 (inositolphosphotransferase)
- SUR1 (mannosylinositol phosphorylceramide synthase catalytic subunit SUR1)
- CSG2 (mannosylinositol phosphorylceramide synthase regulatory subunit)
- CSH1 (mannosylinositol phosphorylceramide synthase catalytic subunit CSH1)

GO term: inositol phosphoceramide metabolic process
The chemical reactions and pathways involving inositol phosphoceramides, any lipid with a phosphodiester bridge between an inositol residue and the ceramide group.
Identifier: GO:0006673
Synonyms: inositol phosphorylceramide metabolic process; inositol phosphorylceramide metabolism; inositolphosphoceramide metabolism
Parent terms: is a phospholipid metabolic process; is a sphingolipid metabolic process
Child terms with annotated genes: mannosyl-inositol phosphorylceramide metabolic process (3); mannosyl diphosphorylinositol ceramide metabolic process (5)
